latissimus dorsi
Mus musculus, Alliance of Genome Resources curated wild-type expression

Identifier: EMAPA:18178
Parent terms: is a skeletal muscle; is a shoulder muscle
Aspect: anatomical structure

Genes expressed here (10):
- Aco1 (aconitase 1): (TS23, RNA in situ) PMID:21267068
- Chrng (cholinergic receptor, nicotinic, gamma polypeptide): (TS23, RNA in situ) PMID:21267068
- Msc (musculin): (TS22, RNA in situ) PMID:9767165
- Nat10 (N-acetyltransferase 10): (TS23, RNA in situ) PMID:21267068
- Pitx2 (paired-like homeodomain transcription factor 2): (TS28, knock-in reporter) PMID:17166778; (TS22, knock-in reporter) PMID:17166778
- Pygm (muscle glycogen phosphorylase): (TS23, RNA in situ) PMID:21267068
- Rock1 (Rho-associated coiled-coil containing protein kinase 1): (TS28, RT-PCR) PMID:17606625
- Rock2 (Rho-associated coiled-coil containing protein kinase 2): (TS28, RT-PCR) PMID:17606625
- Sema6b (sema domain, transmembrane domain (TM), and cytoplasmic domain, (semaphorin) 6B): (TS22, RNA in situ) PMID:9361278
- Tmem14c (transmembrane protein 14C): (TS23, RNA in situ) PMID:21267068
